microRNA set: AGO2
Species: Homo sapiens
Database: miEAA, TransmiR Transcription factors precursor

microRNAs (2):
hsa-mir-4485, hsa-mir-155
